Fetal Death
Homo sapiens, Rat Genome Database disease ontology annotations

Death of the developing young in utero. BIRTH of a dead FETUS is STILLBIRTH.

Identifier: DOID:9001916
Synonyms: Fetal Demise; Fetal Mummification
Parent terms: is a Death; is a Pregnancy Complications
Child terms with annotated genes: Fetal Resorption (3); Stillbirth (5)
Evidence codes: EXP inferred from experiment; IAGP association of genotype and phenotype; IEP expression pattern; IMP mutant phenotype; ISO sequence orthology

Genes annotated directly (12):
- NFE2L2 (NFE2 like bZIP transcription factor 2): EXP from CTD PMID:29255069
- ACE (angiotensin I converting enzyme): IAGP PMID:11085286
- GRHL3 (grainyhead like transcription factor 3): EXP from CTD PMID:6635991
- PDGFRA (platelet derived growth factor receptor alpha): EXP from CTD PMID:11023856
- ATR (ATR checkpoint kinase): ISO PMID:15282542
- TFPI (tissue factor pathway inhibitor): ISO PMID:9242522
- TNFRSF1B (TNF receptor superfamily member 1B): IMP PMID:21187445
- AHSP (alpha hemoglobin stabilizing protein): IEP PMID:18347943
- LPAR1 (lysophosphatidic acid receptor 1): EXP from CTD PMID:11087877
- OXT (oxytocin/neurophysin I prepropeptide): EXP from CTD PMID:5067144
- RDH10 (retinol dehydrogenase 10): EXP from CTD PMID:27793605
- HSPD1 (heat shock protein family D (Hsp60) member 1): ISO PMID:20393889

Shown not to apply (1):
- F5 (coagulation factor V): no association, IAGP PMID:14706682

Further genes annotated to more specific terms (7):
- APOH (apolipoprotein H)
- ARSL (arylsulfatase L)
- CDK8 (cyclin dependent kinase 8)
- CGB3 (chorionic gonadotropin subunit beta 3)
- COL1A2 (collagen type I alpha 2 chain)
- PRL (prolactin)
- RIT1 (Ras like without CAAX 1)
